Organism: Homo sapiens
Source: Harmonizome
Statements describing functions of genes distilled from biomedical publications

## pi3akt
Genes: AKT1, CDKN1B, SMAD3

## pskh1
protein serine kinase H1.  (NCBI Entrez Gene Database, 5681)
Genes: PSKH1, PSKH2

## t677t
Genes: F5, MTHFR

## peif4e
Genes: EIF4E, EIF4EBP1, MKNK1

## pygo
Genes: BCL9, NEWENTRY, PYGO1

## enkephalin
Genes: ADORA2A, APP, CTSV, NPY, PENK

## p570s
Genes: HFE, TF

## osteoarthrosis
A progressive, degenerative joint disease, the most common form of arthritis, especially in older persons. The disease is thought to result not from the aging process but from biochemical changes and biomechanical stresses affecting articular cartilage. In the foreign literature it is often called osteoarthrosis deformans. (Experimental Factor Ontology, EFO_0002506)
Genes: LEPQTL1, PON1

## p35p40
Genes: HERPUD1, IL12A, IL12B, IL23A

## mir103107
Genes: MIR107, RAD51, RAD51D

## cytidylate
Genes: CMPK2, PPCS

## sas6
Genes: CEP152, CEP63, PLK4, SASS6, STIL

## mlkl
mixed lineage kinase domain-like.  (NCBI Entrez Gene Database, 197259)
Genes: MLKL, RIPK3

## p38ap1
Genes: JUN, MAPK14

## taurolithocholic
Genes: ARRB1, ARRB2, GPBAR1

## p16ki67
Genes: CDKN2A, MKI67

## s213
Genes: AR, PIM1

## e3a
Genes: BPY2, BPY2B, BPY2C, UBE3A

## stargardt
Genes: ABCA4, CRB1, ELOVL4, PRPH2, RPGR

## st1
Genes: PLG, SDCBP

## mrm2
Genes: MRM2, MRM1, MRM3

## miliary
Genes: EGFR, TLR2

## bloodstage
Genes: CR1, IL2RA

## sunburn
An injury to the skin causing erythema, tenderness, and sometimes blistering and resulting from excessive exposure to the sun. The reaction is produced by the ultraviolet radiation in sunlight. (Experimental Factor Ontology, EFO_0003958)
Genes: ERCC2, TP53, XRCC1

## piperine
A N-acylpiperidine that is piperidine substituted by a (1E,3E)-1-(1,3-benzodioxol-5-yl)-5-oxopenta-1,3-dien-5-yl group at the nitrogen atom. It is an alkaloid isolated from the plant Piper nigrum. (Chemical Entities of Biological Interest Ontology, CHEBI_28821)
Genes: MAPK1, MAPK3, MMP9, PRKCA, TRPV1

## guanidinium
Genes: ARG1, PADI2, SOD1

## pirna
Genes: PIWIL1, PLD6

## dopachrome
Genes: DCT, OTX2

## eltrombopag
Genes: MYH9, SLC44A4, TGFB1

## c20orf112
Genes: CBFA2T2, NOL4L, RUNX1


Collection: GeneRIF Biological Term Annotations
